Organism: Sus scrofa
Source: Gene Ontology annotations
Aspect: molecular function
Evidence codes: IBA biological aspect of ancestor; IEA electronic annotation; ISS sequence or structural similarity

Genes annotated directly (4):
- CYGB (cytoglobin): enables, IEA
- SOD1: enables, IEA; IBA; ISS
- SOD2: enables, IEA; IBA; ISS
- SOD3: enables, IEA; IBA

GO term: superoxide dismutase activity
Catalysis of the reaction: 2 superoxide + 2 H+ = O2 + H2O2.
Identifier: GO:0004784
Synonyms: superoxide:superoxide oxidoreductase activity
Parent terms: is a antioxidant activity; is a oxidoreductase activity, acting on superoxide radicals as acceptor
